Organism: Drosophila melanogaster
Source: Alliance of Genome Resources disease annotations
Evidence codes: IEA electronic annotation

Associated genes (1):
- Lztr1 (Leucine zipper like transcription regulator 1): implicated via orthology, IEA based on LZTR1 (Hsa)

Disease: Noonan syndrome 2
A Noonan syndrome characterized by hypertrophic obstructive cardiomyopathy and that has material basis in homozygous or compound heterozygous mutation in the LZTR1 gene on chromosome 22q11.
Identifier: DOID:0060580
Synonyms: NS2
Parent terms: is a autosomal recessive disease; is a Noonan syndrome
